Organism: Rattus norvegicus
Source: Gene Ontology annotations
Aspect: biological process
Evidence codes: ISO sequence orthology

Genes annotated directly (1):
- Cd1d1 (CD1d1 molecule): involved in, ISO

Further genes annotated to more specific terms (10):
- Bmp4 (bone morphogenetic protein 4)
- Il1a (interleukin 1 alpha)
- Cdkn2a (cyclin-dependent kinase inhibitor 2A)
- Foxp3 (forkhead box P3)
- Il1b (interleukin 1 beta)
- Tmem131l (transmembrane 131 like)
- Erbb2 (erb-b2 receptor tyrosine kinase 2)
- Bmi1 (BMI1 proto-oncogene, polycomb ring finger)
- Ihh (Indian hedgehog signaling molecule)
- Shh (sonic hedgehog signaling molecule)

GO term: regulation of immature T cell proliferation in thymus
Any process that modulates the frequency, rate or extent of immature T cell proliferation in the thymus.
Identifier: GO:0033084
Synonyms: regulation of thymic T cell proliferation; regulation of thymocyte cell proliferation; regulation of thymocyte proliferation
Parent terms: is a regulation of immature T cell proliferation
Regulates: regulates immature T cell proliferation in thymus
Child terms with annotated genes: negative regulation of immature T cell proliferation in thymus (5); positive regulation of immature T cell proliferation in thymus (5)
